Organism: Mus musculus
Source: Enrichr library KOMP2 Mouse Phenotypes 2022
Set type: genes associated with a phenotype
Resource: https://www.mousephenotype.org/

Genes (169):
Aars2 Abcb4 Abcc2 Dcc Abce1 Ache Acoxl Adgrl4 Adipor1 Adipor2 Afap1l2 Ajuba Apbb1ip Aqp1 Armc2 Bnc1 Atg4c Atn1 Atp6v0d1 Bach2 Bahd1 Bckdha Blnk Brd9 Bscl2
Btc C2cd3 C5ar2 Camsap3 Cd74 Cers1 Chordc1 Chrna5 Ciao2b Clcnkb Coasy Col1a2 Col4a3 Col4a5 Commd9 Crppa Ctss Cxcr2 Cyp19a1 Dcaf12 Dlgap2 Dok7 Dtnbp1 Duox2 Duoxa2
Eef1d Ehmt1 Emc8 Eng Epdr1 Epg5 Fam151b Fam221a Fbxl19 Fbxo15 Fbxo36 Fbxw8 Fndc9 Gabarapl2 Glrb Gmds Gnpda1 Gpr17 Hddc2 Hr Ikzf3 Il10ra Il2ra Ing4 Inpp5k
Iqce Irf4 Itprid1 Kbtbd3 Kcne1 Kcnj9 Kdm2b Klhdc2 Klk4 Krt8 Lage3 Lepr Lmod3 Lpin3 Lrrk1 Lta Lyn Man2b2 Map3k9 Metrn Mfsd1 Mgrn1 Mllt10 Mllt6 Morc3
Mpz Nagk Nalcn Nav2 Ncoa2 Nexmif Nos3 Notch3 Npas2 Nsun5 Pank3 Parp12 Pde2a Phf8 Phyh Pik3ap1 Pik3c2a Plau Plce1 Podxl2 Pou2af1 Ppbp Ppp2r5c Prkab1 Pkd1
Prkdc Prpf3 Ptch2 Rap1gap Rgl1 Cabp1 Scarb2 Sdc4 Sec63 Setx Sh3tc1 Shisa6 Slc11a1 Slc13a3 Smc5 Smoc1 Snd1 Sox21 Spr Spred1 Spz1 Stat1 Stim1 Sun1 Synpo2
Tagln2 Tbx20 Tcaim Tent5a Tmem121b Tnfrsf1a Trim39 Trio Tti2 Ubox5 Ugcg Upf3b Usp54 Vps33a Yod1 Zc3h12c Zc3h12d Zrsr2 Zswim1

Gene list: Increased Neutrophil Cell Number (MP:0000219)
